KRT71
Homo sapiens, Harmonizome dataset Pathway Commons Protein-Protein Interactions

keratin 71, type II. Keratins are intermediate filament proteins responsible for the structural integrity of epithelial cells and are subdivided into epithelial keratins and hair keratins. This gene encodes a protein that is expressed in the inner root sheath of hair follicles. The type II keratins are clustered in a region of chromosome 12q13.[provided by RefSeq, Jun 2009] (NCBI Entrez Gene Database, 112802)

Link: http://www.ncbi.nlm.nih.gov/gene/112802
Set type: interacting protein
Association: protein-protein associations from low-throughput or high-throughput protein-protein interaction data
Measurement: association by data aggregation

Genes (695):
IGF2BP3, KCNH2, PDCD6, PRKAA1, PFN1, DDX41, SRSF4, ILF3, PKM, IRGQ, SRSF11, DDX5, HNRNPAB, EIF5A, NUP214, PRDX3, TTN, RPS18, DNAJA2, CKAP4, MARS1, ACTA2, PLEC, NAP1L1, HSP90AA2P,
RPS2, SNRPD1, SF3B3, IARS1, RPS14, POFUT2, RANBP6, KRT6A, PPP2CA, RAE1, FTO, CCT3, H2AC4, PRKDC, EEF2, POLR2E, TUBB4B, PPIA, C1QBP, DNAJC10, SDHA, HNRNPM, RBM14, H1-0, MAP1LC3B,
RPL3, RPS17, KRT78, EEF1D, MAP1S, GABARAP, DNAJC7, CCT5, PSMB1, NXF1, PSMC4, RPS8, GRSF1, PRDX1, GUCY2F, SAFB, LARP1, STK4, UBC, PKP1, CCT2, SLC25A3, SQSTM1, RPS10, RPL8,
STIP1, RBM22, WDR62, SRSF10, NUP210, TIMM50, RUVBL1, DNAAF4, NOM1, KBTBD6, STBD1, SHMT1, YTHDC2, PRPF38B, ANKFY1, BCKDHA, MAT2A, TBC1D2B, ALYREF, WDFY3, SRRT, FLG, RPL18A, RPL27, SMARCB1,
DENND3, PUF60, RPL23, RPS23, PEBP1, CPSF1, CHD4, UBA52, HNRNPUL1, RPL10A, RNMT, TMC1, NME1, ALDH3A2, RCN2, ATG4A, TUBA4A, KRT6C, RASSF5, MAP4, SRRM2, HLA-B, CBR3, ENO1, KRT5,
KRT1, BRIX1, ATG4B, P4HB, C8orf33, PHB1, GAR1, ATG3, PRDX2, CSTB, FNIP1, RPL36, NFKB1, DDB1, FAU, FTSJ3, DAP3, RPS20, MTREX, RBM15B, KRT16, DDX20, KLHL12, TARDBP, SF3B4,
MYCBP2, NOP2, RPL12, DDX17, DLST, HNRNPA0, RPL19, RBM34, TBC1D15, S100A9, SMC1A, PRKCI, RPS13, DYNC1LI1, SEC61A1, AHSA1, GRB2, HSP90AB1, APOBEC3B, RSL1D1, PRPF8, RPL5, CKB, SF3A1, XRN2,
HNRNPA3, PCNA, PEF1, YAE1, MIF, AAK1, MMP2, DDX3X, PABPC1, KRT14, RPL14, PRPF6, COPB1, RPTN, CUL3, GAPDH, NKRF, YTHDF2, SLC16A1, GART, RPL7A, SEC23A, GTF3C3, SPTAN1, HNRNPD,
IQSEC1, LTV1, MATR3, RPL7, NUP88, MCCC2, DGAT2L7P, TRIM45, H2AZ2, CARM1, DSG1, XRCC5, DHX15, LUC7L2, FLCN, OAT, HADHB, FLG2, HNRNPH1, ZNF326, YBX3, NAP1L4, SNRNP70, TIA1, STRBP,
EXOSC2, RPL23A, AGL, EIF4A3, DHX30, RPS7, TRIM41, KRT82, RANBP2, GTF2I, NSMAF, BEND5, STK3, PDIA6, EWSR1, PSMB5, CANX, EIF6, HERC2, KRT31, BCAS2, VSIG8, PCBP1, DSG4, RPL28,
HSP90AB2P, KPNA2, MYBBP1A, PYGL, SLK, IMPDH2, SMARCA4, PABPN1, CALR, CSNK2A1, UNC80, RPL18, PHB2, LGALS3BP, RRP1, MDH2, DHX57, UBE2L3, HADHA, AMPD1, EXOSC9, RRS1, RFC5, RBM28, CFL1,
EBNA1BP2, TPR, PPP2R2B, KRT35, RCBTB1, GPC4, NCBP1, RPL4, AZGP1, JUP, SSR4, H2BC13, SRSF9, HSPA4L, DARS1, KHSRP, GTPBP4, YWHAQ, NUDT21, RPLP1, MSH6, MRPS11, HAT1, NCOA5, TIAL1,
EXOSC1, KRT85, SF3B1, TPI1, TOP1, CAD, IQCB1, GGH, NOC3L, SSBP1, CBS, PLRG1, MTHFD1, PRKAG1, PSME3, FBL, U2AF2, DLD, RBM4B, CNN3, RPL34, HSPB1, RFC4, PACS1, PTBP1,
RPS24, YWHAE, MTAP, RPL11, KRT6B, PRKAR2A, XRCC6, SNRPB, SEC24B, RPS19, DHX36, RASSF1, EIF5A2, IPO5, UBA5, ZC3H4, CLINT1, RPL10, PDHB, AGO1, PRMT1, KEAP1, RBM39, TGM3, GFAP,
HNRNPA2B1, TUT4, YWHAZ, DDX24, ATP5F1A, GPC6, PWP1, MTPN, YBX1, WDR5, RPL22, NEK1, LANCL1, MYO1B, TAF15, AGO2, TCP1, HP1BP3, THOC6, CCT6A, PRH2, EFTUD2, RBBP6, HSPH1, SERPINB3,
LRRC15, KRT75, SRSF3, RTRAF, HUWE1, ZCCHC8, RBM15, SNRPG, H1-2, HSD17B10, EEF1G, IGF2BP2, ATG16L1, HSPA4, RPLP2, NONO, KHDRBS1, DOCK7, TUBB, RPL10L, NIPSNAP2, SAMHD1, CIZ1, FYCO1, CCT4,
IRS4, DKC1, SNRPC, RUVBL2, FASN, RBBP4, HNRNPH2, BUB3, MAP1A, CTPS1, CLTCL1, SRSF7, TRA2A, HNRNPH3, H4C6, KRT77, ALB, ATP6V1G2, PFN2, ELAVL1, HSPD1, GRWD1, RPLP0, CTSA, TUBA3C,
ARG1, HNRNPC, AAMP, MTHFD1L, RPS4X, PLOD3, DYNC1H1, PDCD6IP, MAP7D1, HSPA1L, VIM, GNL3, TFG, PURA, DHX9, SRSF1, GABARAPL2, SNRPE, ANAPC1, HNRNPR, G3BP1, MPP2, CPSF6, ACTB, ALDH1B1,
LYAR, RFC2, TUBB1, SNRPD2, ATP1A2, PRDX4, SRSF2, DOK7, CPAP, U2SURP, HYOU1, TSR1, RPS15A, PRPF39, KRT33B, NIPSNAP1, FOXK2, HSPA9, CSNK2A2, SRSF5, SNRNP200, GSTP1, ENO2, BCL2L2-PABPN1, RNPS1,
HSPA1B, RBMX, RTCB, EXOSC3, CAPZB, TUBA1C, RPS3, RBM12B, SNRPA, DLAT, TUFM, ILF2, ATG7, RPL31, FUS, KRT9, KARS1, PAIP2, HACD3, LSM2, ANK2, RBM3, HNRNPUL2, EXOSC10, SSB,
PPP1CC, ERH, DOK1, MRPS22, RPL13, CUL9, PSPC1, NEK9, WDR48, PPA1, SET, MAP1B, DAZAP1, HSP90AA1, RPL7L1, TRIM21, SEC24A, CSTA, SDHB, COA6, LIN7A, H2BC21, SLC25A13, CHTOP, SPTBN1,
AHCY, EIF2AK2, RPS11, TUBB2A, ACTBL2, SERBP1, HNRNPL, CCT8, SLC25A6, ZNF510, TRAP1, RPL15, TTBK2, MOV10, SRPX, ACACA, KRT2, CCT7, HNRNPDL, PDIA3, COPS5, U2AF1, GPI, RO60, HSPA8,
CORO1C, SAFB2, WBP2, GARS1, DNAJA1, PRDX6, SMARCC2, NIP7, SEC23B, ACAT1, G3BP2, RBMXL2, TNRC6B, RPS6, MAP1LC3A, DSP, GMDS, DPF2, PAICS, EIF4A1, RPL13A, CUL2, YLPM1, DDX27, KRT80,
AIFM1, LRRC47, FOXK1, WDR77, GMPPA, C18orf32, RPS16, HSD17B4, KRT24, RPL30, IQGAP2, TGM1, SERPINH1, HNRNPCL1, NEDD4, HSDL2, RFC1, HNRNPF, HSPE1, NUCLEOLIN, NBR1, TSLIG3A, ATP1A1, RAB3GAP2, TECR,
PPP2R1A, NCOA7, SEC24C, SRP9, DDX1, AGO3, NUDT1, RCC2, SLC25A5, SYNCRIP, RPL37A, H1-10, HPRT1, TRIM28, PLOD1, PPP3CB, IGF2BP1, LLGL1, XPNPEP3, PABPC4, EXOSC4, MCM3, GLO1, RPL21, LGMN,
HSPA5, NPM1, TSR2, TXN, SNRNP27, PCMT1, TEX10, ATP5F1B, PRKCZ, RPL26L1, PHGDH, FAM91A1, GM2A, HNRNPU, CDC5L, EPRS1, KRT10, STRAP, RPL6, HSPA6, KRT27, CLTC, BAG4, CUL4B, RPL35A,
DHX8, DDX21, TEFM, RPF2, TMEM160, EEF1A1, SNRPD3, SFPQ, COXFA4, ZNF638, FLNB, HNRNPA1, KRT76, POLR1A, GMPS, KYAT3, RPS25, PDXK, RPL24, MRPS14, PRPF19, SMARCC1, DUT, RAB11FIP5, PCBD1,
SNRPF, RPL38, RPS9, NUDT16L1, KRT13, FLNC, EEF1A2, HNRNPK, ZNF207, HSP90B1, KRT3, ZC3HAV1L, CYP2C8, RPS5, HSPA7, PRPH, EEF1B2, F8, CDSN, GLA
